Pathway: CCR5
Organism: Homo sapiens
Source: Institute of Bioinformatics, Enrichment Map gene sets

Genes (28):
MAPK3, STAT1, CCL5, PTK2B, CCL13, CCR5, GRB2, CCL14, IKBKB, NFKBIA, CCL8, SYK, RELA, MAPK14, CCL4, PTPN6, C5AR1, AFP, CCL2, CFL1, CCL7, CCL11, CCL26, CCL3, STAT3,
CHUK, PIK3R1, MAPK1
